Organism: Homo sapiens
Source: miEAA, GO Annotations indirect mature

microRNAs (38):
hsa-miR-1470, hsa-miR-5698, hsa-miR-1226-3p, hsa-miR-6873-3p, hsa-miR-891a-3p, hsa-miR-6833-3p, hsa-miR-4755-5p, hsa-miR-4667-3p, hsa-miR-593-5p, hsa-miR-4768-5p, hsa-miR-7110-3p, hsa-miR-6817-3p, hsa-miR-6499-3p, hsa-miR-3135b, hsa-miR-4723-3p, hsa-miR-130b-5p, hsa-miR-6769b-3p, hsa-miR-4469, hsa-miR-335-5p, hsa-miR-6736-3p, hsa-miR-642a-5p, hsa-miR-6892-3p, hsa-miR-5006-3p, hsa-miR-6809-3p, hsa-miR-2276-5p,
hsa-miR-4430, hsa-miR-3183, hsa-miR-122-5p, hsa-miR-3652, hsa-miR-500b-3p, hsa-miR-5693, hsa-miR-26b-5p, hsa-miR-4753-3p, hsa-miR-423-3p, hsa-miR-143-5p, hsa-miR-4446-5p, hsa-miR-767-5p, hsa-miR-504-3p

microRNA set: quinolinate catabolic process (GO:0034213)
